# unspecified (part 9 of 13)

Organism: Danio rerio
Source: Alliance of Genome Resources curated wild-type expression
Aspect: zebrafish anatomy

Annotation with this anatomy term indicates that a structure was not specified by the author.

Genes expressed here, continued:
- parp16: (Segmentation:10-13 somites, RNA in situ); (Segmentation:1-4 somites, RNA in situ); 1 more
- ap1s3b: (Segmentation:14-19 somites, RNA in situ)
- scd: (Segmentation:20-25 somites, RNA in situ) PMID:14579408; (Adult, RT-PCR) PMID:14579408; 10 more
- zgc:77439: (Hatching:Long-pec, RNA in situ); (Pharyngula:High-pec, RNA in situ)
- rab5aa: (Gastrula:Germ-ring, RNA in situ); (Cleavage:64-cell, RNA in situ); 32 more
- glrx5: (Segmentation:10-13 somites, RNA in situ)
- im:7150194: (Gastrula:Germ-ring, RNA in situ); (Cleavage:16-cell, RNA in situ); 32 more
- sec22bb: (Blastula:1k-cell, RNA in situ); (Pharyngula:Prim-5, RNA in situ); 32 more
- rnps1: (Gastrula:75%-epiboly, RNA in situ); (Cleavage:64-cell, RNA in situ); 32 more
- dhdds (dehydrodolichyl diphosphate synthase): (Cleavage:8-cell, RNA in situ); (Pharyngula:Prim-15, RNA in situ); 32 more
- sat2b (spermidine/spermine N1-acetyltransferase family member 2b): (Blastula:512-cell, RNA in situ); (Gastrula:Bud, RNA in situ); 32 more
- tnni2a.2: (Segmentation:5-9 somites, RNA in situ); (Segmentation:14-19 somites, RNA in situ); 2 more
- sec14l1: (Blastula:Dome, RNA in situ); (Pharyngula:Prim-5, RNA in situ); 32 more
- stambpa (STAM binding protein a): (Blastula:512-cell, RNA in situ); (Gastrula:Germ-ring, RNA in situ); 32 more
- si:dkey-82f1.1: (Gastrula:Bud, RNA in situ); (Segmentation:20-25 somites, RNA in situ); 32 more
- psma3: (Gastrula:50%-epiboly, RNA in situ); (Blastula:Dome, RNA in situ); 32 more
- im:7140050: (Segmentation:10-13 somites, RNA in situ); (Pharyngula:Prim-15, RNA in situ); 32 more
- im:7145874: (Segmentation:26+ somites, RNA in situ); (Segmentation:10-13 somites, RNA in situ); 32 more
- im:7140117 (im:7140117): (Blastula:High, RNA in situ); (Blastula:Dome, RNA in situ); 32 more
- foxh1: (Gastrula:75%-epiboly, RNA in situ); (Gastrula:Bud, RNA in situ); 6 more
- myh7: (Segmentation:14-19 somites, RNA in situ) PMID:14602685; (Segmentation:20-25 somites, RNA in situ) PMID:14573521; 5 more
- ubb: (Hatching:Pec-fin, RNA in situ); (Zygote:1-cell, RNA in situ); 32 more
- tmem135 (transmembrane protein 135): (Pharyngula:Prim-15, RNA in situ); (Gastrula:75%-epiboly, RNA in situ); 32 more
- ebf1a: (Gastrula:90%-epiboly, RNA in situ); (Gastrula:Bud, RNA in situ); 8 more
- stard14: (Cleavage:4-cell, RNA in situ); (Blastula:512-cell, RNA in situ); 32 more
- aldh8a1: (Hatching:Long-pec, RNA in situ) PMID:18262854
- wdr76: (Cleavage:64-cell, RNA in situ); (Blastula:512-cell, RNA in situ); 32 more
- hoxa11b: (Cleavage:2-cell, RNA in situ); (Blastula:1k-cell, RNA in situ); 32 more
- zc3h12b: (Segmentation:5-9 somites, RNA in situ); (Segmentation:10-13 somites, RNA in situ); 2 more
- morc2: (Blastula:30%-epiboly, RNA in situ); (Blastula:Oblong, RNA in situ); 32 more
- dop1a: (Gastrula:Germ-ring, RNA in situ); (Cleavage:4-cell, RNA in situ); 32 more
- spred1: (Pharyngula:High-pec, RNA in situ); (Blastula:128-cell, RNA in situ); 32 more
- msx1a: (Gastrula:Bud, RNA in situ) PMID:16631154
- asf1bb: (Pharyngula:Prim-15, RNA in situ); (Cleavage:2-cell, RNA in situ); 32 more
- gclm: (Gastrula:Bud, RNA in situ)
- ucp2: (Gastrula:90%-epiboly, RNA in situ); (Gastrula:75%-epiboly, RNA in situ); 4 more
- wdr75 (WD repeat domain 75): (Gastrula:75%-epiboly, RNA in situ); (Gastrula:Bud, RNA in situ); 4 more
- im:7151792: (Gastrula:50%-epiboly, RNA in situ); (Cleavage:8-cell, RNA in situ); 32 more
- tiprl: (Segmentation:26+ somites, RNA in situ); (Segmentation:10-13 somites, RNA in situ); 32 more
- stip1 (stress-induced phosphoprotein 1): (Blastula:128-cell, RNA in situ); (Gastrula:Shield, RNA in situ); 32 more
- wnt5b: (Segmentation:14-19 somites, RNA in situ) PMID:9598355; (Segmentation:14-19 somites, RNA in situ) PMID:15630025; 14 more
- anxa13: (Segmentation:10-13 somites, RNA in situ); (Segmentation:14-19 somites, RNA in situ); 6 more
- mafba: (Segmentation:5-9 somites, RNA in situ) PMID:15342476; (Segmentation:1-4 somites, RNA in situ) PMID:14745965; 10 more
- tnfsf10l: (Pharyngula:Prim-15, RNA in situ) PMID:16888647; (Pharyngula:Prim-25, RT-PCR) PMID:16051172; 2 more
- zgc:64002: (Cleavage:64-cell, RNA in situ); (Hatching:Long-pec, RNA in situ); 32 more
- lman1: (Segmentation:20-25 somites, RNA in situ); (Segmentation:26+ somites, RNA in situ); 3 more
- gdi2: (Zygote:1-cell, RNA in situ); (Gastrula:50%-epiboly, RNA in situ); 32 more
- ddx41: (Blastula:30%-epiboly, RNA in situ); (Cleavage:4-cell, RNA in situ); 32 more
- taf8: (Segmentation:1-4 somites, RNA in situ); (Cleavage:4-cell, RNA in situ); 32 more
- zgc:171673: (Pharyngula:Prim-5, RNA in situ); (Segmentation:26+ somites, RNA in situ); 32 more
- rag1: (Hatching:Long-pec, RNA in situ) PMID:11309848; (Larval:Day 6, northern) PMID:9089097; 9 more
- yipf5: (Blastula:1k-cell, RNA in situ); (Cleavage:64-cell, RNA in situ); 32 more
- kita: (Segmentation:26+ somites, RNA in situ) PMID:14534133; (Pharyngula:Prim-15, RNA in situ) PMID:14699580; 2 more
- pdlim1: (Segmentation:14-19 somites, RNA in situ)
- gsnb: (Cleavage:4-cell, RNA in situ); (Segmentation:20-25 somites, RNA in situ); 5 more
- suco: (Pharyngula:High-pec, RNA in situ); (Hatching:Pec-fin, RNA in situ); 32 more
- sec63: (Cleavage:4-cell, RNA in situ); (Blastula:Oblong, RNA in situ); 32 more
- kif13bb: (Blastula:1k-cell, RNA in situ); (Blastula:128-cell, RNA in situ); 32 more
- herpud2: (Blastula:Oblong, RNA in situ); (Segmentation:1-4 somites, RNA in situ); 32 more
- im:7143292: (Gastrula:50%-epiboly, RNA in situ); (Gastrula:Shield, RNA in situ); 32 more
- cnmd (chondromodulin): (Blastula:128-cell, RT-PCR) PMID:11429297; (Segmentation:1-4 somites, RNA in situ) PMID:11429297; 11 more
- arpc5a: (Segmentation:10-13 somites, RNA in situ); (Blastula:Sphere, RNA in situ); 32 more
- selenot1b: (Gastrula:90%-epiboly, RNA in situ); (Gastrula:Bud, RNA in situ); 10 more
- cyfip1: (Gastrula:Bud, RNA in situ); (Blastula:256-cell, RNA in situ); 32 more
- ddx27: (Gastrula:Germ-ring, RNA in situ); (Segmentation:1-4 somites, RNA in situ); 7 more
- acsl5: (Pharyngula:High-pec, RNA in situ); (Hatching:Long-pec, RNA in situ)
- dram2b: (Gastrula:50%-epiboly, RNA in situ); (Blastula:Dome, RNA in situ); 32 more
- ctsd (cathepsin D): (Adult, northern) PMID:12354659; (Adult, northern) PMID:11137292; 1 more
- rplp2a: (Cleavage:2-cell, RNA in situ); (Segmentation:14-19 somites, RNA in situ); 32 more
- rabl6a: (Hatching:Long-pec, RNA in situ); (Pharyngula:High-pec, RNA in situ)
- gdf3: (Pharyngula:Prim-25, RNA in situ); (Pharyngula:High-pec, RNA in situ); 2 more
- rab9a: (Cleavage:8-cell, RNA in situ); (Cleavage:64-cell, RNA in situ); 32 more
- phf10: (Blastula:High, RNA in situ); (Segmentation:10-13 somites, RNA in situ); 32 more
- lrrc57: (Segmentation:1-4 somites, RNA in situ); (Blastula:Dome, RNA in situ); 32 more
- ccni: (Cleavage:16-cell, RNA in situ); (Cleavage:2-cell, RNA in situ); 32 more
- foxg1a (forkhead box G1a): (Segmentation:20-25 somites, RNA in situ) PMID:11239427
- rbm6 (RNA binding motif protein 6): (Cleavage:2-cell, RNA in situ); (Blastula:Dome, RNA in situ); 32 more
- lhx1a: (Pharyngula:Prim-5, RNA in situ) PMID:10821754; (Pharyngula:Prim-15, RNA in situ) PMID:11922991; 2 more
- nup155: (Blastula:512-cell, RNA in situ); (Blastula:Oblong, RNA in situ); 32 more
- stub1: (Segmentation:1-4 somites, RNA in situ); (Blastula:Sphere, RNA in situ); 32 more
- irx1b: (Pharyngula:Prim-5, RNA in situ) PMID:11429297; (Pharyngula:Prim-5, RNA in situ) PMID:15064948; 12 more
- gnat2: (Adult, RNA in situ) PMID:12533607; (Hatching:Long-pec, RNA in situ) PMID:12533607; 5 more
- txndc9 (thioredoxin domain containing 9): (Blastula:512-cell, RNA in situ); (Pharyngula:Prim-25, RNA in situ); 32 more
- pcdh10b: (Segmentation:20-25 somites, RNA in situ)
- tmem223: (Blastula:High, RNA in situ); (Segmentation:10-13 somites, RNA in situ); 32 more
- drg1 (developmentally regulated GTP binding protein 1): (Cleavage:64-cell, RNA in situ); (Segmentation:14-19 somites, RNA in situ); 32 more
- im:7150265: (Zygote:1-cell, RNA in situ); (Pharyngula:High-pec, RNA in situ); 32 more
- abce1: (Cleavage:32-cell, RNA in situ); (Pharyngula:Prim-15, RNA in situ); 32 more
- eef2k: (Cleavage:8-cell, RNA in situ); (Gastrula:75%-epiboly, RNA in situ); 32 more
- actr6: (Blastula:256-cell, RNA in situ); (Gastrula:Shield, RNA in situ); 32 more
- arl4ab: (Segmentation:5-9 somites, RNA in situ); (Gastrula:Bud, RNA in situ)
- im:7140047: (Pharyngula:Prim-15, RNA in situ); (Blastula:Dome, RNA in situ); 32 more
- ednrba: (Pharyngula:Prim-5, RNA in situ) PMID:10862741; (Pharyngula:Prim-5, RNA in situ) PMID:12782624
- dpm3: (Pharyngula:High-pec, RNA in situ); (Blastula:30%-epiboly, RNA in situ); 32 more
- adam8a: (Segmentation:1-4 somites, RNA in situ); (Blastula:Oblong, RNA in situ); 32 more
- xpo1a: (Gastrula:90%-epiboly, RNA in situ); (Blastula:30%-epiboly, RNA in situ); 32 more
- rbm4.3: (Gastrula:90%-epiboly, RNA in situ); (Blastula:Sphere, RNA in situ); 32 more
- nedd4l: (Gastrula:75%-epiboly, RNA in situ) PMID:15908775
- fzd10: (Gastrula:Shield, northern) PMID:12676325; (Gastrula:50%-epiboly, northern) PMID:12676325; 24 more
- mffa: (Gastrula:Germ-ring, RNA in situ); (Hatching:Pec-fin, RNA in situ); 32 more
- mocs3: (Cleavage:4-cell, RNA in situ); (Segmentation:20-25 somites, RNA in situ); 32 more
- alas2 (5'-aminolevulinate synthase 2): (Pharyngula:Prim-5, RNA in situ) PMID:14602685
- stk17b: (Blastula:256-cell, RNA in situ); (Zygote:1-cell, RNA in situ); 32 more
- timm44: (Segmentation:10-13 somites, RNA in situ); (Blastula:1k-cell, RNA in situ); 32 more
- epha2a: (Pharyngula:Prim-5, RNA in situ); (Gastrula:Bud, RNA in situ); 2 more
- mib2: (Hatching:Pec-fin, RNA in situ) PMID:15824097; (Segmentation:26+ somites, RNA in situ) PMID:15824097; 1 more
- tuba8l2 (tubulin, alpha 8 like 2): (Segmentation:1-4 somites, RNA in situ); (Cleavage:16-cell, RNA in situ); 32 more
- foxo3b: (Segmentation:10-13 somites, RNA in situ) PMID:19380582; (Segmentation:20-25 somites, cDNA clone) PMID:11353388
- en1b: (Pharyngula:Prim-5, RNA in situ) PMID:17994542
- grb10a: (Hatching:Pec-fin, RNA in situ); (Gastrula:75%-epiboly, RNA in situ); 32 more
- myl12.1: (Segmentation:1-4 somites, RNA in situ); (Pharyngula:High-pec, RNA in situ); 32 more
- bnip3lb (BCL2 interacting protein 3 like b): (Pharyngula:Prim-5, RNA in situ); (Cleavage:64-cell, RNA in situ); 32 more
- pym1: (Blastula:1k-cell, RNA in situ); (Gastrula:50%-epiboly, RNA in situ); 32 more
- csnk2a2a: (Gastrula:50%-epiboly, RNA in situ); (Blastula:256-cell, RNA in situ); 32 more
- arl6ip1: (Segmentation:1-4 somites, RNA in situ); (Pharyngula:Prim-25, RNA in situ); 32 more
- im:7150190: (Gastrula:Bud, RNA in situ); (Pharyngula:Prim-25, RNA in situ); 32 more
- tspan6: (Blastula:Dome, RNA in situ); (Pharyngula:High-pec, RNA in situ); 32 more
- riok1 (RIO kinase 1 (yeast)): (Segmentation:10-13 somites, RNA in situ); (Segmentation:14-19 somites, RNA in situ); 32 more
- eif4ebp1: (Segmentation:14-19 somites, RNA in situ); (Blastula:30%-epiboly, RNA in situ); 32 more
- lingo3a: (Larval:Day 5, RNA in situ)
- dzip1: (Segmentation:10-13 somites, RNA in situ) PMID:15198976; (Pharyngula:Prim-5, RNA in situ) PMID:15198976; 1 more
- cbll1: (Segmentation:5-9 somites, RNA in situ); (Segmentation:1-4 somites, RNA in situ); 32 more
- tjp1a: (Segmentation:20-25 somites, immunohistochemistry) PMID:15030760
- dlx1a: (Segmentation:14-19 somites, RNA in situ)
- zgc:55558: (Gastrula:Shield, RNA in situ); (Cleavage:16-cell, RNA in situ); 32 more
- zgc:66474: (Pharyngula:High-pec, RNA in situ); (Hatching:Long-pec, RNA in situ); 32 more
- tnnt2a: (Segmentation:26+ somites, RT-PCR) PMID:12761854; (Juvenile:Days 45-89, RT-PCR) PMID:12761854; 17 more
- e2f5: (Hatching:Long-pec, RNA in situ); (Pharyngula:High-pec, RNA in situ)
- wdr83os: (Segmentation:14-19 somites, RNA in situ); (Hatching:Long-pec, RNA in situ); 32 more
- dhx16: (Cleavage:32-cell, RNA in situ); (Gastrula:Germ-ring, RNA in situ); 32 more
- gcga: (Pharyngula:Prim-15, RNA in situ) PMID:15031114
- pde4dip (phosphodiesterase 4D interacting protein): (Cleavage:16-cell, RNA in situ); (Blastula:128-cell, RNA in situ); 32 more
- im:7142874: (Cleavage:32-cell, RNA in situ); (Blastula:128-cell, RNA in situ); 32 more
- pou4f1: (Hatching:Long-pec, RNA in situ) PMID:15056614; (Pharyngula:Prim-15, RNA in situ) PMID:15056614
- angptl4: (Gastrula:Shield, RNA in situ); (Gastrula:50%-epiboly, RNA in situ); 32 more
- cpne3: (Gastrula:Bud, RNA in situ); (Blastula:128-cell, RNA in situ); 32 more
- cpsf3: (Pharyngula:High-pec, RNA in situ); (Segmentation:5-9 somites, RNA in situ); 32 more
- lgals3b: (Segmentation:20-25 somites, RNA in situ); (Larval:Day 5, RNA in situ); 3 more
- mrps31: (Blastula:Dome, RNA in situ); (Gastrula:Bud, RNA in situ); 32 more
- robo1: (Blastula:1k-cell, RT-PCR) PMID:16129585; (Pharyngula:Prim-5, RT-PCR) PMID:16129585; 8 more
- tnfa: (Larval:Days 7-13, RT-PCR) PMID:16007375
- im:7140000 (im:7140000): (Gastrula:90%-epiboly, RNA in situ); (Segmentation:26+ somites, RNA in situ); 32 more
- tmtopsa: (Adult, RT-PCR) PMID:12670711; (Adult, nuclease protection assay) PMID:12670711
- pcdh8.1 (protocadherin 8, tandem duplication 1): (Gastrula:Bud, RNA in situ) PMID:12963112; (Larval:Day 5, RNA in situ); 6 more
- radil: (Pharyngula:Prim-15, RT-PCR) PMID:17704304; (Cleavage:64-cell, RT-PCR) PMID:17704304; 37 more
- hmgb1a: (Blastula:Dome, RNA in situ); (Cleavage:32-cell, RNA in situ); 32 more
- greb1: (Segmentation:10-13 somites, RNA in situ)
- gpia: (Segmentation:20-25 somites, RNA in situ); (Pharyngula:Prim-5, RNA in situ)
- gadd45ba: (Segmentation:10-13 somites, RNA in situ) PMID:10725246
- lft1: (Gastrula:75%-epiboly, RNA in situ) PMID:17442698; (Segmentation:26+ somites, RNA in situ) PMID:11144351; 8 more
- zc2hc1a: (Segmentation:1-4 somites, RNA in situ); (Blastula:30%-epiboly, RNA in situ); 32 more
- polr2a: (Blastula:Oblong, RNA in situ); (Cleavage:8-cell, RNA in situ); 32 more
- api5: (Segmentation:20-25 somites, RNA in situ); (Zygote:1-cell, RNA in situ); 32 more
- im:7152348: (Segmentation:1-4 somites, RNA in situ); (Segmentation:5-9 somites, RNA in situ); 1 more
- armh3: (Pharyngula:High-pec, RNA in situ); (Blastula:256-cell, RNA in situ); 32 more
- usp12b: (Gastrula:50%-epiboly, RNA in situ); (Zygote:1-cell, RNA in situ); 32 more
- im:7149312: (Blastula:30%-epiboly, RNA in situ); (Hatching:Pec-fin, RNA in situ); 32 more
- si:ch73-257c13.2: (Segmentation:5-9 somites, RNA in situ); (Cleavage:64-cell, RNA in situ); 32 more
- wnt1 (wingless-type MMTV integration site family, member 1): (Gastrula:90%-epiboly, RNA in situ) PMID:11861475; (Segmentation:14-19 somites, RT-PCR) PMID:15630025; 11 more
- arpc2: (Blastula:30%-epiboly, RNA in situ); (Larval:Protruding-mouth, RNA in situ)
- nfkb2: (Segmentation:14-19 somites, northern) PMID:15169890; (Larval:Protruding-mouth, northern) PMID:15169890; 10 more
- plagx: (Gastrula:75%-epiboly, RT-PCR) PMID:16378757; (Segmentation:14-19 somites, RT-PCR) PMID:16378757; 38 more
- im:7146796: (Blastula:Oblong, RNA in situ); (Pharyngula:Prim-15, RNA in situ); 32 more
- rps7: (Blastula:High, RNA in situ); (Pharyngula:Prim-5, RNA in situ); 32 more
- oxct1a: (Gastrula:Shield, RNA in situ); (Blastula:30%-epiboly, RNA in situ)
- edf1: (Blastula:Dome, RNA in situ); (Segmentation:10-13 somites, RNA in situ); 32 more
- pyurf: (Cleavage:2-cell, RNA in situ); (Segmentation:1-4 somites, RNA in situ); 32 more
- wnt7ba: (Segmentation:14-19 somites, RNA in situ) PMID:17678853; (Segmentation:10-13 somites, RNA in situ) PMID:17678853
- cirbpb: (Blastula:30%-epiboly, RNA in situ); (Blastula:Oblong, RNA in situ); 32 more
- lbh: (Blastula:Sphere, RNA in situ); (Gastrula:50%-epiboly, RNA in situ); 32 more
- eif3g (eukaryotic translation initiation factor 3, subunit G): (Hatching:Long-pec, RNA in situ); (Blastula:128-cell, RNA in situ); 32 more
- ube2m: (Gastrula:Shield, RNA in situ); (Gastrula:Bud, RNA in situ); 3 more
- fgf8b: (Segmentation:1-4 somites, cDNA clone) PMID:11091072; (Segmentation:5-9 somites, cDNA clone) PMID:11091072; 8 more
- myt1a: (Segmentation:1-4 somites, RNA in situ) PMID:19874812
- im:7138693: (Gastrula:50%-epiboly, RNA in situ); (Gastrula:90%-epiboly, RNA in situ); 4 more
- im:5628653: (Pharyngula:Prim-5, RNA in situ); (Gastrula:50%-epiboly, RNA in situ); 32 more
- khk: (Segmentation:5-9 somites, RNA in situ); (Cleavage:4-cell, RNA in situ); 32 more
- ints9: (Blastula:256-cell, RNA in situ); (Blastula:512-cell, RNA in situ); 32 more
- rpn1: (Gastrula:Bud, RNA in situ); (Gastrula:Bud, RNA in situ) PMID:12368263; 33 more
- nfil3: (Hatching:Long-pec, RNA in situ); (Pharyngula:High-pec, RNA in situ)
- dop1b (DOP1 leucine zipper like protein B): (Cleavage:2-cell, RNA in situ); (Pharyngula:Prim-15, RNA in situ); 32 more
- max: (Larval:Day 4, RT-PCR) PMID:15042708; (Gastrula:Bud, RT-PCR) PMID:15042708; 51 more
- cdca8: (Gastrula:90%-epiboly, RNA in situ); (Gastrula:Shield, RNA in situ); 4 more
- puf60b: (Cleavage:64-cell, RNA in situ); (Gastrula:90%-epiboly, RNA in situ); 32 more
- depdc7b: (Cleavage:2-cell, RNA in situ); (Hatching:Long-pec, RNA in situ); 32 more
- hnrnpaba (heterogeneous nuclear ribonucleoprotein A/Ba): (Blastula:30%-epiboly, RNA in situ); (Gastrula:75%-epiboly, RNA in situ); 32 more
- im:7142802: (Zygote:1-cell, RNA in situ); (Pharyngula:Prim-5, RNA in situ); 32 more
- cdc42: (Segmentation:20-25 somites, RNA in situ); (Cleavage:8-cell, RNA in situ); 32 more
- actr10: (Cleavage:8-cell, RNA in situ); (Segmentation:26+ somites, RNA in situ); 32 more
- tuba1c: (Segmentation:5-9 somites, RNA in situ); (Gastrula:Bud, RNA in situ)
- asb8: (Blastula:Dome, RT-PCR) PMID:17703193
- znf593: (Blastula:High, RNA in situ); (Gastrula:Shield, RNA in situ); 32 more
- sox4a: (Larval:Day 5, RNA in situ)
- neurod4: (Pharyngula:Prim-5, RNA in situ) PMID:12890499; (Gastrula:Bud, RNA in situ) PMID:12890499; 1 more
- ier3ip1: (Hatching:Long-pec, RNA in situ); (Blastula:512-cell, RNA in situ); 32 more
- btg3 (BTG anti-proliferation factor 3): (Gastrula:50%-epiboly, RNA in situ); (Gastrula:90%-epiboly, RNA in situ); 4 more
- praf2: (Cleavage:16-cell, RNA in situ); (Gastrula:Germ-ring, RNA in situ); 32 more
- gga3a (golgi associated, gamma adaptin ear containing, ARF binding protein 3a): (Hatching:Long-pec, RNA in situ); (Segmentation:1-4 somites, RNA in situ); 32 more
- chrd: (Gastrula:75%-epiboly, RNA in situ) PMID:11291860; (Gastrula:75%-epiboly, RNA in situ) PMID:15525664; 32 more
- nosip: (Blastula:Dome, RNA in situ); (Blastula:512-cell, RNA in situ); 32 more
- scrn3: (Hatching:Long-pec, RNA in situ); (Segmentation:26+ somites, RNA in situ); 32 more
- stat3: (Segmentation:14-19 somites, RNA in situ)
- rps10: (Blastula:Dome, RNA in situ); (Segmentation:14-19 somites, RNA in situ); 32 more
- ccdc51: (Gastrula:Germ-ring, RNA in situ); (Segmentation:26+ somites, RNA in situ); 32 more
- pigk: (Zygote:1-cell, RNA in situ); (Cleavage:64-cell, RNA in situ); 32 more
- atxn3: (Blastula:Dome, RNA in situ); (Gastrula:Shield, RNA in situ); 32 more
- smtnl2: (Pharyngula:Prim-15, RNA in situ) PMID:14706655; (Segmentation:5-9 somites, RNA in situ) PMID:14706655; 3 more
- srrm1 (serine/arginine repetitive matrix 1): (Zygote:1-cell, RNA in situ); (Pharyngula:Prim-25, RNA in situ); 32 more
- mesp1: (Gastrula:90%-epiboly, RNA in situ) PMID:11307172
- im:7136559: (Segmentation:10-13 somites, RNA in situ); (Segmentation:26+ somites, RNA in situ); 32 more
- selenou1a: (Blastula:Sphere, RNA in situ); (Blastula:Oblong, RNA in situ); 45 more
- epb41l5: (Larval:Days 7-13, RNA in situ) PMID:15084287; (Pharyngula:Prim-15, RNA in situ) PMID:15084287; 4 more
- lancl1: (Blastula:1k-cell, RNA in situ); (Zygote:1-cell, RNA in situ); 32 more
- eif5a: (Hatching:Long-pec, RNA in situ); (Cleavage:2-cell, RNA in situ); 32 more
- kars1: (Gastrula:50%-epiboly, RNA in situ); (Gastrula:Shield, RNA in situ); 4 more
- ddx49: (Pharyngula:Prim-25, RNA in situ); (Segmentation:10-13 somites, RNA in situ); 32 more
- raf1a: (Pharyngula:Prim-5, western) PMID:17397257
- si:dkey-127k13.1: (Cleavage:16-cell, RNA in situ); (Blastula:High, RNA in situ); 32 more
- dapl1b.1 (death associated protein like 1b, tendem duplicate 1): (Gastrula:75%-epiboly, RNA in situ); (Gastrula:Germ-ring, RNA in situ); 4 more
- ckmb: (Pharyngula:Prim-5, RNA in situ); (Segmentation:14-19 somites, RNA in situ); 6 more
- fezf2: (Gastrula:Bud, RNA in situ) PMID:11025224; (Gastrula:Bud, RNA in situ) PMID:11180958; 15 more
- slc11a2: (Pharyngula:Prim-15, RNA in situ); (Blastula:30%-epiboly, RNA in situ); 37 more
- slc7a6os: (Blastula:High, RNA in situ); (Zygote:1-cell, RNA in situ); 32 more
- ndc1: (Pharyngula:Prim-5, RNA in situ); (Gastrula:Bud, RNA in situ); 32 more
- pcdh2a8: (Adult, RT-PCR) PMID:15475161
- cidec (cell death inducing DFFA like effector c): (Cleavage:16-cell, RNA in situ); (Zygote:1-cell, RNA in situ); 32 more
- ptger4a: (Pharyngula:Prim-15, RT-PCR) PMID:17579056; (Pharyngula:Prim-5, RT-PCR) PMID:17579056; 6 more
- rps3a: (Blastula:Oblong, RNA in situ); (Pharyngula:Prim-15, RNA in situ); 32 more
- arf6a: (Larval:Day 5, RNA in situ) PMID:20816853
- acsl3b (acyl-CoA synthetase long chain family member 3b): (Gastrula:50%-epiboly, RNA in situ); (Cleavage:64-cell, RNA in situ); 32 more
- dpf2: (Blastula:Dome, RNA in situ); (Blastula:High, RNA in situ); 32 more
- hoxc13a: (Zygote:1-cell, RNA in situ) PMID:15385162; (Blastula:512-cell, RT-PCR) PMID:15385162; 29 more
- dio1: (Hatching:Long-pec, RNA in situ); (Larval:Protruding-mouth, RNA in situ); 4 more
- tmem243a: (Pharyngula:High-pec, RNA in situ); (Pharyngula:Prim-15, RNA in situ); 2 more
- dao.3: (Pharyngula:High-pec, RNA in situ); (Hatching:Long-pec, RNA in situ)
- ggnbp2 (gametogenetin binding protein 2): (Segmentation:5-9 somites, RNA in situ); (Gastrula:90%-epiboly, RNA in situ); 32 more
- tomm34: (Segmentation:14-19 somites, RNA in situ); (Gastrula:Shield, RNA in situ); 8 more
- cthrc1a: (Segmentation:10-13 somites, RNA in situ); (Segmentation:5-9 somites, RNA in situ); 1 more
- arpp19b: (Gastrula:Germ-ring, RNA in situ); (Pharyngula:High-pec, RNA in situ); 32 more
- hcrt: (Adult, immunohistochemistry) PMID:15028760; (Adult, RT-PCR) PMID:15028760
- cmtr1: (Gastrula:75%-epiboly, RNA in situ); (Pharyngula:Prim-25, RNA in situ); 32 more
- tspan10: (Hatching:Long-pec, RNA in situ); (Hatching:Pec-fin, RNA in situ); 32 more
- pacsin3: (Pharyngula:Prim-25, RNA in situ)
- irf2bp2b: (Pharyngula:High-pec, RNA in situ); (Hatching:Long-pec, RNA in situ)
- rrs1: (Gastrula:Shield, RNA in situ); (Gastrula:75%-epiboly, RNA in situ); 4 more
- slit1a (slit homolog 1a (Drosophila)): (Hatching:Long-pec, RNA in situ) PMID:14579375; (Cleavage:16-cell, RNA in situ) PMID:14579375; 6 more
- smyd1b: (Gastrula:Bud, RNA in situ) PMID:16477022; (Gastrula:Shield, RNA in situ) PMID:16477022
- acad11: (Gastrula:Germ-ring, RNA in situ); (Pharyngula:Prim-5, RNA in situ); 13 more
- bag1: (Blastula:1k-cell, RNA in situ); (Gastrula:90%-epiboly, RNA in situ); 32 more
- trim25: (Segmentation:26+ somites, RNA in situ); (Blastula:128-cell, RNA in situ); 32 more
- stk35: (Pharyngula:Prim-25, RNA in situ); (Pharyngula:High-pec, RNA in situ); 2 more
- kdr: (Larval:Days 7-13, RNA in situ) PMID:19304954
- rbp2a: (Hatching:Long-pec, RNA in situ) PMID:14717701; (Larval:Day 5, RNA in situ) PMID:14717701; 1 more
- nploc4: (Segmentation:10-13 somites, RNA in situ); (Segmentation:14-19 somites, RNA in situ); 32 more
- imp3: (Segmentation:5-9 somites, RNA in situ); (Cleavage:64-cell, RNA in situ); 32 more
- stk24b: (Segmentation:1-4 somites, RNA in situ); (Blastula:Dome, RNA in situ); 32 more
- im:7139613: (Cleavage:8-cell, RNA in situ); (Blastula:High, RNA in situ); 32 more
- eif1axb: (Gastrula:75%-epiboly, RNA in situ); (Gastrula:50%-epiboly, RNA in situ); 32 more
- ppa2: (Blastula:Oblong, RNA in situ); (Cleavage:32-cell, RNA in situ); 32 more
- cybrd1: (Blastula:Dome, RNA in situ); (Gastrula:Shield, RNA in situ); 32 more
- nfkbiab: (Hatching:Pec-fin, northern) PMID:15169890; (Larval:Day 4, northern) PMID:15169890; 9 more
- fzd7b: (Cleavage:32-cell, RT-PCR) PMID:12351181; (Gastrula:Shield, RT-PCR) PMID:12351181; 20 more
- paqr3a: (Blastula:Sphere, RNA in situ); (Segmentation:10-13 somites, RNA in situ); 32 more
- epb41l4a: (Blastula:256-cell, RT-PCR) PMID:11378305; (Gastrula:75%-epiboly, RT-PCR) PMID:11378305; 10 more
- pcdh2a26: (Adult, RT-PCR) PMID:15475161
- egr2a: (Segmentation:5-9 somites, RNA in situ) PMID:15196956
- gsc: (Gastrula:50%-epiboly, RNA in situ) PMID:15188434; (Gastrula:50%-epiboly, RNA in situ) PMID:15037315; 49 more
- rnf181: (Blastula:High, RNA in situ); (Cleavage:32-cell, RNA in situ); 32 more
- zmynd19: (Blastula:256-cell, RNA in situ); (Blastula:1k-cell, RNA in situ); 32 more
- eif4a1a: (Larval:Protruding-mouth, RNA in situ); (Pharyngula:Prim-25, RNA in situ); 34 more
- im:7149592: (Blastula:30%-epiboly, RNA in situ); (Pharyngula:Prim-25, RNA in situ); 32 more
- phospho1: (Pharyngula:Prim-15, RNA in situ); (Pharyngula:Prim-25, RNA in situ)
- si:ch211-11n16.2 (si:ch211-11n16.2): (Gastrula:75%-epiboly, RNA in situ); (Blastula:256-cell, RNA in situ); 32 more
- themis: (Blastula:Dome, RNA in situ); (Blastula:1k-cell, RNA in situ); 32 more
- ptk2ab: (Segmentation:10-13 somites, RNA in situ) PMID:12925747; (Pharyngula:Prim-5, RNA in situ) PMID:12925747; 1 more
- si:rp71-1i20.1: (Blastula:512-cell, RNA in situ); (Blastula:High, RNA in situ); 32 more
- atg3: (Hatching:Long-pec, RNA in situ); (Pharyngula:High-pec, RNA in situ)
- im:7147002: (Blastula:30%-epiboly, RNA in situ); (Cleavage:16-cell, RNA in situ); 32 more
- uchl3: (Pharyngula:Prim-25, RNA in situ); (Gastrula:75%-epiboly, RNA in situ); 11 more
- lrp8: (Hatching:Long-pec, RNA in situ); (Segmentation:20-25 somites, RNA in situ); 5 more
- flot1b: (Segmentation:14-19 somites, RNA in situ)
- sb:cb793: (Gastrula:90%-epiboly, RNA in situ); (Gastrula:Shield, RNA in situ); 7 more
- gchfr: (Segmentation:26+ somites, RNA in situ); (Blastula:1k-cell, RNA in situ); 32 more
- anxa2b: (Hatching:Long-pec, RNA in situ) PMID:12799347; (Hatching:Pec-fin, RNA in situ) PMID:12799347; 1 more
- arf4b: (Larval:Day 5, RNA in situ) PMID:20816853
- im:7160636: (Segmentation:14-19 somites, RNA in situ); (Gastrula:Shield, RNA in situ); 5 more
- rela: (Segmentation:14-19 somites, northern) PMID:15169890; (Hatching:Pec-fin, northern) PMID:15169890; 7 more
- igfbp2a: (Pharyngula:Prim-25, RNA in situ) PMID:15618288; (Adult, RNA in situ); 6 more
- atoh7: (Pharyngula:Prim-15, RNA in situ) PMID:12798293; (Pharyngula:Prim-15, RNA in situ) PMID:15056614; 1 more
- atp1a1a.1: (Adult, RT-PCR) PMID:11435403; (Segmentation:10-13 somites, RNA in situ); 13 more
- pitpnb: (Segmentation:10-13 somites, RNA in situ); (Pharyngula:High-pec, RNA in situ); 32 more
- emx3: (Segmentation:5-9 somites, RNA in situ) PMID:8592638; (Segmentation:10-13 somites, RNA in situ) PMID:15183718; 19 more
- srsf6a: (Cleavage:64-cell, RNA in situ); (Zygote:1-cell, RNA in situ); 32 more
- maip1: (Cleavage:16-cell, RNA in situ); (Segmentation:14-19 somites, RNA in situ); 32 more
- mmadhca: (Segmentation:26+ somites, RNA in situ); (Cleavage:8-cell, RNA in situ); 32 more
- ryr1b: (Cleavage:8-cell, RNA in situ); (Blastula:30%-epiboly, RNA in situ); 32 more
- gja9a: (Adult, northern) PMID:11069940; (Adult, RT-PCR) PMID:11069940
- six4b: (Larval:Day 5, RNA in situ) PMID:11044620; (Segmentation:14-19 somites, RNA in situ) PMID:11044620; 9 more
- aida: (Segmentation:26+ somites, RNA in situ); (Segmentation:10-13 somites, RNA in situ); 32 more
- cry1a: (Adult, northern) PMID:10971654
- si:ch211-142k18.1: (Larval:Day 5, RNA in situ)
- tle3a: (Blastula:High, cDNA clone) PMID:27747413; (Gastrula:Bud, RNA in situ) PMID:27747413; 49 more
- tmf1: (Blastula:High, RNA in situ); (Cleavage:16-cell, RNA in situ); 32 more
- im:5628345: (Gastrula:75%-epiboly, RNA in situ); (Blastula:High, RNA in situ); 32 more
- cdx4: (Segmentation:26+ somites, RNA in situ) PMID:1354191; (Segmentation:5-9 somites, northern) PMID:1354191; 28 more
- im:7141280: (Blastula:Sphere, RNA in situ); (Cleavage:8-cell, RNA in situ); 32 more
- ldhd (lactate dehydrogenase D): (Blastula:128-cell, RNA in situ); (Cleavage:64-cell, RNA in situ); 32 more
- rnf168: (Segmentation:10-13 somites, RNA in situ); (Blastula:30%-epiboly, RNA in situ); 32 more
- im:7153199: (Blastula:512-cell, RNA in situ); (Cleavage:2-cell, RNA in situ); 32 more
- rab40c: (Gastrula:Shield, RNA in situ); (Segmentation:5-9 somites, RNA in situ); 7 more
- ifnphi1: (Pharyngula:Prim-25, RT-PCR) PMID:16051172; (Larval:Days 7-13, RT-PCR) PMID:17400579; 1 more
- marchf5l: (Segmentation:5-9 somites, RNA in situ); (Blastula:512-cell, RNA in situ); 32 more
- rho: (Hatching:Long-pec, RNA in situ) PMID:12798293; (Adult, northern) PMID:11278688; 1 more
- hoxb6b: (Segmentation:1-4 somites, RNA in situ); (Segmentation:5-9 somites, RNA in situ); 3 more
- rfx1b: (Blastula:1k-cell, RNA in situ); (Cleavage:64-cell, RNA in situ); 32 more
- im:4729039: (Blastula:256-cell, RNA in situ); (Pharyngula:High-pec, RNA in situ); 32 more
- im:2602150: (Cleavage:8-cell, RNA in situ); (Blastula:High, RNA in situ); 32 more
- aimp2: (Segmentation:1-4 somites, RNA in situ); (Gastrula:Shield, RNA in situ); 7 more
- retsatl: (Hatching:Long-pec, RNA in situ) PMID:17253779; (Pharyngula:Prim-5, RNA in situ) PMID:17253779; 1 more
- rsph1: (Pharyngula:Prim-15, RNA in situ); (Pharyngula:Prim-25, RNA in situ); 2 more
- im:7144689 (im:7144689): (Zygote:1-cell, RNA in situ); (Gastrula:50%-epiboly, RNA in situ); 32 more
- fam76b: (Cleavage:4-cell, RNA in situ); (Hatching:Pec-fin, RNA in situ); 32 more
- khdrbs1a: (Pharyngula:High-pec, RNA in situ); (Segmentation:5-9 somites, RNA in situ); 32 more
- fzd8a: (Gastrula:Bud, RNA in situ) PMID:12223403; (Gastrula:90%-epiboly, RNA in situ) PMID:12223403
- dct: (Pharyngula:Prim-5, RNA in situ) PMID:14697367; (Pharyngula:Prim-5, RNA in situ) PMID:10862741; 2 more
- oxt: (Larval:Protruding-mouth, RNA in situ) PMID:14752054
- lyrm2: (Cleavage:64-cell, RNA in situ); (Cleavage:16-cell, RNA in situ); 32 more
- mastl: (Segmentation:1-4 somites, RNA in situ); (Zygote:1-cell, RNA in situ); 32 more
- pth2ra: (Hatching:Long-pec, RNA in situ) PMID:15297442; (Hatching:Long-pec, RNA in situ); 2 more
- snapc1b: (Blastula:Oblong, RNA in situ); (Pharyngula:Prim-15, RNA in situ); 32 more
- kbtbd2: (Pharyngula:Prim-15, RNA in situ); (Blastula:30%-epiboly, RNA in situ); 32 more

Identifier: ZFA:0001093
Parent terms: is a independent continuant; is a zebrafish anatomical entity
